Organism: Mus musculus
Source: MSigDB 2026.2.Mm, GO biological process

Members (58):
- Casp6 (caspase 6)
- Naip5 (NLR family, apoptosis inhibitory protein 5)
- Gsdma (gasdermin A)
- Nek7 (NIMA (never in mitosis gene a)-related expressed kinase 7)
- Gzmc (granzyme C)
- Trim21 (tripartite motif-containing 21)
- Nlrp3 (NLR family, pyrin domain containing 3)
- Nlrp1b (NLR family, pyrin domain containing 1B)
- Gbp2 (guanylate binding protein 2)
- Dhx9 (DExH-box helicase 9)
- Gsdme (gasdermin E)
- Map3k20 (mitogen-activated protein kinase kinase kinase 20)
- Casp1 (caspase 1)
- Gsdmd (gasdermin D)
- Gbp5 (guanylate binding protein 5)
- Ogt (O-linked N-acetylglucosamine (GlcNAc) transferase (UDP-N-acetylglucosamine:polypeptide-N-acetylglucosaminyl transferase))
- Zeb2 (zinc finger E-box binding homeobox 2)
- Gzmb (granzyme B)
- Gsdmc4 (gasdermin C4)
- Casp7 (caspase 7)
- Mefv (Mediterranean fever)
- Zdhhc9 (zinc finger, DHHC domain containing 9)
- Ninj1 (ninjurin 1)
- Nlrp9b (NLR family, pyrin domain containing 9B)
- Nlrp1a (NLR family, pyrin domain containing 1A)
- Gsdmc2 (gasdermin C2)
- Dpp8 (dipeptidylpeptidase 8)
- Mapk11 (mitogen-activated protein kinase 11)
- Gbp2b (guanylate binding protein 2b)
- Naip2 (NLR family, apoptosis inhibitory protein 2)
- Casp8 (caspase 8)
- Gbp3 (guanylate binding protein 3)
- Naip6 (NLR family, apoptosis inhibitory protein 6)
- Smpd1 (sphingomyelin phosphodiesterase 1, acid lysosomal)
- Nlrp6 (NLR family, pyrin domain containing 6)
- Casp12 (caspase 12)
- Gsdma3 (gasdermin A3)
- Naip1 (NLR family, apoptosis inhibitory protein 1)
- Traf1 (TNF receptor-associated factor 1)
- Aim2 (absent in melanoma 2)
- Map2k3 (mitogen-activated protein kinase kinase 3)
- Zbp1 (Z-DNA binding protein 1)
- Gsdmc3 (gasdermin C3)
- Nlrc4 (NLR family, CARD domain containing 4)
- Casp4 (caspase 4, apoptosis-related cysteine peptidase)
- Traf2 (TNF receptor-associated factor 2)
- Casp3 (caspase 3)
- Pycard (PYD and CARD domain containing)
- Prf1 (perforin 1 (pore forming protein))
- Gsdmc (gasdermin C)
- Map2k6 (mitogen-activated protein kinase kinase 6)
- Dpp9 (dipeptidylpeptidase 9)
- Trem2 (triggering receptor expressed on myeloid cells 2)
- Zdhhc5 (zinc finger, DHHC domain containing 5)
- Mapk14 (mitogen-activated protein kinase 14)
- Gsdma2 (gasdermin A2)
- Apip (APAF1 interacting protein)
- Gzma (granzyme A)

Gene list: GOBP_PYROPTOTIC_INFLAMMATORY_RESPONSE
pyroptotic inflammatory response
Exact source: GO:0070269
